Organism: Candida albicans SC5314
Source: Gene Ontology annotations
Aspect: cellular component
Evidence codes: IDA direct assay

Genes annotated directly (1):
- SEC2 (guanine nucleotide exchange factor): located in, IDA PMID:25231350

GO term: Golgi to plasma membrane transport vesicle
A transport vesicle that mediates transport from the Golgi to the plasma membrane, and fuses with the plasma membrane to release various cargo molecules, such as proteins or hormones, by exocytosis.
Identifier: GO:0070319
Synonyms: Golgi to plasma membrane constitutive secretory pathway transport vesicle; Golgi-plasma membrane transport vesicle
Parent terms: is a exocytic vesicle
